GAGAGAA
Arabidopsis thaliana, miEAA, miRBase Seed family mature

microRNAs (2):
ath-miR5640, ath-miR1886.1
